Disease: hypomyelinating leukodystrophy 17
Species: Xenopus laevis
Database: Alliance of Genome Resources disease annotations
Description: A hypomyelinating leukodystrophy characterized by onset in early infancy of microcephaly and lack of overall development that has material basis in homozygous mutation in the AIMP2 gene on chromosome 7p22.
Identifier: DOID:0070404
Synonyms: HLD17
Parent terms: is a autosomal recessive disease; is a hypomyelinating leukodystrophy
Evidence codes: IEA electronic annotation

Associated genes (2):
- aimp2.L (aminoacyl tRNA synthetase complex-interacting multifunctional protein 2 L homeolog): implicated via orthology, IEA based on AIMP2 (Hsa)
- aimp2.S (aminoacyl tRNA synthetase complex-interacting multifunctional protein 2 S homeolog): implicated via orthology, IEA based on AIMP2 (Hsa)
